Organism: Homo sapiens
Source: RegNetwork

Targets (5):
- IGF2 (insulin like growth factor 2)
- METAP2 (methionyl aminopeptidase 2)
- NCF2 (neutrophil cytosolic factor 2)
- RCHY1 (ring finger and CHY zinc finger domain containing 1)
- SFTPC (surfactant protein C)

Regulator: PLAGL2 (PLAG1 like zinc finger 2)
